metaphase/anaphase transition of mitotic cell cycle
Gallus gallus, Gene Ontology annotations

The cell cycle process in which a cell progresses from metaphase to anaphase during mitosis, triggered by the activation of the anaphase promoting complex by Cdc20/Sleepy homolog which results in the degradation of Securin.

Identifier: GO:0007091
Synonyms: metaphase/anaphase transition by anaphase-promoting complex-dependent proteasomal ubiquitin-dependent protein catabolic process; mitotic metaphase/anaphase transition
Parent terms: is a mitotic cell cycle phase transition; is a metaphase/anaphase transition of cell cycle
Aspect: biological process
Evidence codes: IBA biological aspect of ancestor; IEA electronic annotation

Genes annotated directly (4):
- ANAPC1 (anaphase promoting complex subunit 1): involved in, IBA
- ANAPC2 (anaphase promoting complex subunit 2): involved in, IBA
- CDC27 (cell division cycle 27): involved in, IBA
- TACC3 (transforming acidic coiled-coil containing protein 3): involved in, IEA
